Gene set: PMC4939261-NIHMS784697-supplement-supp tables.xlsx-Table 3 Promoter analysis-CHOP DDIT3
Species: Homo sapiens
Database: Enrichr library Rummagene transcription factors
Study: PMC4939261
Set type: gene sets mined from supplementary tables of open-access papers
Resource: https://rummagene.com/

Genes (18):
- IREB2 (iron responsive element binding protein 2)
- ECSIT (ECSIT signaling integrator)
- FASTKD2 (FASTK mitochondrial RNA regulator 2)
- SLC22A4 (solute carrier family 22 member 4)
- GFER (growth factor, augmenter of liver regeneration)
- PDK3 (pyruvate dehydrogenase kinase 3)
- OAT (ornithine aminotransferase)
- SLC25A40 (solute carrier family 25 member 40)
- NDUFA11 (NADH:ubiquinone oxidoreductase subunit A11)
- LDHAL6A (lactate dehydrogenase A like 6A)
- LDHAL6B (lactate dehydrogenase A like 6B)
- MRPL22 (mitochondrial ribosomal protein L22)
- MRPS31 (mitochondrial ribosomal protein S31)
- ABCB10 (ATP binding cassette subfamily B member 10)
- MRPL18 (mitochondrial ribosomal protein L18)
- TFB1M (transcription factor B1, mitochondrial)
- GPT2 (glutamic--pyruvic transaminase 2)
- HSPE1 (heat shock protein family E (Hsp10) member 1)
